# YWHAG K562

Organism: Homo sapiens
Source: ENCODE eCLIP, as collected in the RBP Gene Set Collection v1.0
Content: genes whose RNA carries reproducible eCLIP peaks of the protein in the named cell line

Bound RNAs (156):
MYH9 SUPT5H MIR4655 PICALM LINC01606 PEG13 CTBP1 SPTB AHNAK AP2A2 MAP1B FUS RASA3-IT1 NDEL1 MIR3667HG MIR17HG RBM12B HNRNPUL2 QSOX2 KAT6A MAPK8IP3 RREB1 HIC2 TXNRD2 C12orf57
RN7SL812P ABL1 ATP11A AGAP1 DAZAP1 NADK BCR CAMSAP1 SKI DNAJC5 TANGO2 ZNF544 AXIN1 TPGS1 GSE1 GAK ASXL1 APBA2 LINC01029 LINC00470 UBC COL18A1 PRRC2B RER1 MIR4435-2HG
KCNJ6 PTDSS2 ZFPM1 PPP2R2D DHRSX GOLGA3 SSBP3 RPTOR ACTB FAM178B CCDC144NL-AS1 EID3 PCGF3-AS1 EGFL7 TPTEP1 MBD1 RN7SKP230 PRR12 ERICH1 C1orf159 TRAPPC9 FOXK2 RNU7-1 LINC01667 PDCD6-AHRR
NALF1 CMIP ACSF3 PUS1 FBRSL1 PIEZO1 PDCD6 KRT18P5 CBFA2T3 CHLSN ANKRD11 COX19 EPIC1 RABL6 AGPAT3 MYH10 FAM182B BRF1 EIPR1 PHRF1 RNU6-9 SON ATP9B TXNRD1 SNHG32
NCOR2 HK1 SUCO TRAPPC12 RRP1 GP6-AS1 EEF1D CDK11B FASN MKI67 MPRIP SMYD3 SUPT6H ROR2 PLEC LINC02864 GNA12 DSCR4 AFAP1-AS1 SMARCA4 HSF1 MAD1L1 HSPA1B SPEN EP400
HNRNPU SRRM2 HUWE1 ACTN4 CCDC200 HOXB7 LDLR TMEM44 KDM4B KLHL22 HNRNPUL2-BSCL2 KLHDC4 UBE2I GMPR CHD4 ZBED1 SLC9D1 RASA3 TRIM56 SPG7 EIF3A PPP1R15A LINC01597 OAZ1 NUMA1
MICALL2 SNRNP200 IGF2BP3 CCDC57 ABO GON4L
